microRNA set: WP1544 MicroRNAs in cardiomyocyte hypertrophy
Species: Homo sapiens
Database: miEAA, miRWalk Pathways mature

microRNAs (147):
hsa-let-7a-5p, hsa-let-7b-5p, hsa-let-7d-5p, hsa-let-7e-5p, hsa-miR-1-3p, hsa-miR-100-5p, hsa-miR-101-3p, hsa-miR-103a-3p, hsa-miR-10a-5p, hsa-miR-10b-5p, hsa-miR-122-5p, hsa-miR-1226-3p, hsa-miR-124-3p, hsa-miR-125a-5p, hsa-miR-125b-5p, hsa-miR-126-3p, hsa-miR-128-3p, hsa-miR-1296-5p, hsa-miR-132-3p, hsa-miR-133a-3p, hsa-miR-133b, hsa-miR-138-5p, hsa-miR-139-5p, hsa-miR-140-3p, hsa-miR-140-5p,
hsa-miR-141-3p, hsa-miR-142-3p, hsa-miR-143-3p, hsa-miR-144-3p, hsa-miR-145-5p, hsa-miR-146a-5p, hsa-miR-146b-5p, hsa-miR-148b-3p, hsa-miR-149-3p, hsa-miR-149-5p, hsa-miR-151a-3p, hsa-miR-152-3p, hsa-miR-155-5p, hsa-miR-15a-5p, hsa-miR-15b-5p, hsa-miR-16-5p, hsa-miR-17-5p, hsa-miR-181a-5p, hsa-miR-181b-5p, hsa-miR-182-5p, hsa-miR-183-5p, hsa-miR-184, hsa-miR-185-5p, hsa-miR-186-5p, hsa-miR-18a-3p,
hsa-miR-192-5p, hsa-miR-193b-3p, hsa-miR-194-5p, hsa-miR-195-5p, hsa-miR-196a-5p, hsa-miR-199a-3p, hsa-miR-199a-5p, hsa-miR-19a-3p, hsa-miR-19b-1-5p, hsa-miR-200a-3p, hsa-miR-200b-3p, hsa-miR-200c-3p, hsa-miR-203a-3p, hsa-miR-204-5p, hsa-miR-20a-5p, hsa-miR-20b-5p, hsa-miR-21-5p, hsa-miR-210-3p, hsa-miR-214-3p, hsa-miR-215-5p, hsa-miR-218-5p, hsa-miR-22-3p, hsa-miR-221-3p, hsa-miR-223-3p, hsa-miR-23b-3p,
hsa-miR-24-3p, hsa-miR-25-3p, hsa-miR-26a-5p, hsa-miR-26b-5p, hsa-miR-27a-3p, hsa-miR-28-5p, hsa-miR-296-3p, hsa-miR-296-5p, hsa-miR-29a-3p, hsa-miR-29b-3p, hsa-miR-29c-3p, hsa-miR-302a-3p, hsa-miR-302b-3p, hsa-miR-302c-3p, hsa-miR-302d-3p, hsa-miR-30a-5p, hsa-miR-30c-5p, hsa-miR-30d-5p, hsa-mir-31, hsa-miR-31-3p, hsa-miR-31-5p, hsa-miR-32-5p, hsa-miR-320a-3p, hsa-miR-320b, hsa-miR-320c,
hsa-miR-330-5p, hsa-miR-331-3p, hsa-miR-335-5p, hsa-miR-337-3p, hsa-miR-33a-5p, hsa-miR-346, hsa-miR-34a-5p, hsa-miR-365a-3p, hsa-miR-375-3p, hsa-miR-376a-3p, hsa-miR-376c-3p, hsa-miR-378a-3p, hsa-miR-383-5p, hsa-miR-421, hsa-miR-423-3p, hsa-miR-423-5p, hsa-miR-424-5p, hsa-miR-425-5p, hsa-miR-451a, hsa-miR-483-5p, hsa-miR-484, hsa-miR-497-5p, hsa-miR-503-5p, hsa-miR-532-3p, hsa-miR-584-5p,
hsa-miR-590-3p, hsa-miR-615-3p, hsa-miR-628-3p, hsa-miR-633, hsa-miR-652-3p, hsa-miR-7-5p, hsa-miR-708-5p, hsa-miR-744-5p, hsa-miR-760, hsa-miR-766-3p, hsa-miR-769-5p, hsa-miR-877-3p, hsa-miR-877-5p, hsa-miR-9-5p, hsa-miR-92a-3p, hsa-miR-92b-3p, hsa-miR-93-3p, hsa-miR-93-5p, hsa-miR-940, hsa-miR-98-5p, hsa-miR-99a-5p, hsa-miR-99b-5p
